Galabiosylceramide (d18:1/24:1(15Z))
Homo sapiens, Harmonizome dataset HMDB Metabolites of Enzymes

Link: http://www.hmdb.ca/metabolites/HMDB04837
Set type: metabolite
Association: protein-metabolite associations by manual literature curation
Measurement: association by literature curation

Genes (59):
GALC, PIGM, GPAA1, PIGW, PIGC, GBGT1, SMPD2, PIGX, LBP, PIGF, PIGA, GBA2, GM2A, SMPD4, PIGS, CD1D, B3GALT5, SMPD1, PIGG, KLRB1, PIGV, CERS1, ASAH2B, CPTP, ENPP7,
PIGN, PIGP, PIGT, PLEKHA8, UGCG, ABCA7, PIGO, GLA, CD1B, CD1E, CERT1, PLEKHA8P1, B3GNT5, PIGL, ASAH2, PIGU, PIGQ, SMPD3, PIGY, CD1A, ASAH1, PIGZ, PIGB, GBA1, NPC2,
GAL3ST1, PIGH, GLTPD2, ACER1, CD1C, GLTP, CERS5, PIGK, ACER2
